Compounds and their targets, Probes & Drugs
Organism: Homo sapiens
Each line gives the genes, then the name.

PSMB5 (covalent; biochemical pActivity 5.25) -> PD169077
PSMB5 (covalent; biochemical pActivity 5.34) -> PD169043
PSMB5 (covalent; biochemical pActivity 5.38) -> PD169073
PSMB5 (covalent; biochemical pActivity 5.5) -> PD169049
PSMB5 (covalent; biochemical pActivity 5.51) -> PD169081
PSMB5 (covalent; biochemical pActivity 5.63) -> PD169060
PSMB5 (covalent; biochemical pActivity 6.03) -> PD169083
PSMB5 (covalent; biochemical pActivity 6.12) -> PD139305
PSMB5 (covalent; biochemical pActivity 6.17) -> PD169087
PSMB5 (covalent; biochemical pActivity 6.2) -> PD139302
PSMB5 (covalent; biochemical pActivity 6.27) -> PD169062
PSMB5 (covalent; biochemical pActivity 6.55) -> PD139308
PSMB5 (covalent; biochemical pActivity 6.85) -> PD139307
PSMB5 (covalent; biochemical pActivity 7.33) -> PD139310
PSMB5 (covalent; biochemical pActivity 7.38) -> PD139304
PSMB5 (covalent; biochemical pActivity 7.48) -> PD139311
PSMB5 (covalent; biochemical pActivity 8.0) -> PD085062
PSMB5 (inhibitor; biochemical pActivity 6.0) -> WLL-vs
PSMB5 (inhibitor; biochemical pActivity 8.43); PSMB1 (biochemical pActivity 6.95); PSMB2 (biochemical pActivity 7.0) -> NIC-0102
PSMB5 (inhibitor; covalent) -> PD194894
PSMB7 (inhibitor; covalent); PSMB5 (inhibitor; covalent); PSMB6 (inhibitor; covalent) -> Dihydroeponemycin
PSMB8 (biochemical pActivity 5.66); PSMB5 (biochemical pActivity 7.57) -> PI-1840
PSMB8 (biochemical pActivity 6.39) -> HT1171
PSMB8 (cellular pActivity 7.85); PUP1 (inhibitor; covalent); PRE2 (inhibitor; covalent) -> PD194560
PSMB8 (covalent) -> PD224536
PSMB8 (covalent) -> PD224539
PSMB8 (covalent) -> PD224546
PSMB8 (covalent) -> PD224549
PSMB8 (covalent) -> PD224552
PSMB8 (covalent) -> PD224566
PSMB8 (covalent) -> PD224567
PSMB8 (covalent) -> PD224569
PSMB8 (covalent) -> PD224570
PSMB8 (covalent) -> PD224571
PSMB8 (covalent) -> PD224574
PSMB8 (covalent) -> PD224576
PSMB8 (covalent) -> PD224577
PSMB8 (covalent) -> PD224578
PSMB8 (covalent) -> PD224581
PSMB8 (covalent) -> PD224582
